Organism: Homo sapiens
Source: miEAA, miRTarBase mature

microRNAs (30):
hsa-miR-4797-5p, hsa-miR-759, hsa-miR-4522, hsa-miR-6736-5p, hsa-miR-6512-3p, hsa-miR-873-3p, hsa-miR-4668-5p, hsa-miR-195-5p, hsa-miR-6888-3p, hsa-miR-4330, hsa-miR-4701-3p, hsa-miR-6776-5p, hsa-miR-4793-3p, hsa-miR-5586-3p, hsa-miR-766-3p, hsa-miR-6742-3p, hsa-miR-6720-5p, hsa-miR-4252, hsa-miR-7703, hsa-miR-330-5p, hsa-miR-661, hsa-miR-6864-3p, hsa-miR-508-5p, hsa-miR-1262, hsa-miR-6849-3p,
hsa-miR-542-3p, hsa-miR-3120-5p, hsa-miR-6510-3p, hsa-miR-3672, hsa-miR-3664-5p

microRNA set: TUFT1
